Gene list: HP_INTERNALLY_NUCLEATED_SKELETAL_MUSCLE_FIBERS
Species: Homo sapiens
Database: MSigDB 2026.2.Hs, Human Phenotype Ontology
Description: Internally nucleated skeletal muscle fibers. An abnormally increased proportion of nuclei of sarcomeres with an internal localization. Individual muscle fibers are syncytia, formed by embryonic fusion of many myoblasts or later, myosatellite cells. Each muscle fiber contains many nuclei, peripherally positioned immediately adjacent to the sarcolemmal membrane. In healthy muscle only 3-5% of fibers contain nuclei that are located internally, within the cell, but many disease processes lead to internal nuclei. [PMID:22938878]
Exact source: HP:0031237

Members (9):
- ACTN2 (actinin alpha 2)
- NOTCH2NLC (notch 2 N-terminal like C)
- SQSTM1 (sequestosome 1)
- ABCD3 (ATP binding cassette subfamily D member 3)
- RYR1 (ryanodine receptor 1)
- ANO5 (anoctamin 5)
- TTN (titin)
- ADSS1 (adenylosuccinate synthase 1)
- LAMA2 (laminin subunit alpha 2)
